Gene set: ovarian cancer
Species: Homo sapiens
Database: Harmonizome dataset GAD Gene-Disease Associations
Description: A female reproductive organ cancer that is located_in the ovary. (Human Disease Ontology, DOID_2394)
Set type: disease
Association: gene-disease associations curated from genetic association studies
Measurement: genetic association by data aggregation from genome-wide association and other genetic association studies

Genes (429):
MIR216A, TCEAL1, VEGFC, NFKBIA, DDR2, TERT, IL23R, PLAT, PLAUR, MIR26B, MMP9, CASP10, HSD17B4, CCNE1, PMS2, MIR29B2, C3, STEAP1, MIR205, CCN4, CDC25A, CYP3A4, IL18, EGF, EPHX1,
MIR29A, BAP1, XPC, MIR9-2, CYC1, MT-CO1, CCNB2, MMP14, RAD51, DUSP5, GSTT1, CCL11, FILIP1L, NT5E, FLT3LG, SELENBP1, ATM, MIR369, MIR125A, ZNF350, UGT1A1, CNTLN, BUB1, CXCR2, E2F4,
CCL13, MSH6, MIR154, GALNT1, MAPT, HIF1A, CHD5, NCOA3, TYMS, RSAD2, JUN, KLK10, SHMT1, ERCC1, NOS3, CDK6, L1CAM, ESR2, INHBA, IL1B, GJB1, CYP19A1, GABARAPL1, SULT1A1, PTGS1,
IL6, SORD, TIMP3, SERPINB7, HSD17B1, TOPBP1, MTHFR, CDKN1B, AXIN2, SOX9, SAT1, INS, CDK7, ABL1, MIR106B, CPB2, CCNA1, IFI6, CFLAR, GATA6, XRCC1, PRKRA, LCN2, SKAP1, MKI67,
IL10, ITGAV, MIR191, CCND3, RBBP8, CCNB1, ERBB3, SERPING1, FN1, PLAU, TFDP1, LRATD2, PTPN1, MDM2, FGF2, SKP2, CDK2, MIR9-3, MIR9-1, TNFRSF12A, MPI, MIR93, ST3GAL5, HLA-DRB1, MMP3,
PANX1, CCNG1, CDKN2D, CASP5, SPRY1, CYP1A2, TWIST1, PDGFB, HLA-A, CTSD, CD44, TNFRSF1B, HLA-B, MSH3, BRCA1, PLOD2, SRD5A2, GPX4, ITGA6, MIR188, PDGFRB, POU5F1B, IL6ST, RBL1, TIPARP,
EIF4EBP2, ADAM8, SLC6A3, BABAM1, CYP1A1, TNF, HLA-DQA1, RBL2, TGFB2, IGF1R, ATF1, TFDP2, BNC2, EGR2, MIR92A1, AR, ITGB1, CXCL14, DNMT3A, SORT1, CDKN2C, MIRLET7A1, IGFBP5, PMS1, TGFB1,
TNFAIP2, OAS1, MT-TG, MIR197, IGF1, PLK1, KAT2B, MIR198, CCND1, ABCB1, TNFAIP6, IGFBP4, XPA, CCNA2, TCEAL7, MT-TK, TP53, MT-TC, MIR206, NMI, OSMR, SNAI1, MIR200A, DPYD, RB1,
THAP12, MT-TR, WNT5A, CDKN2B, MMP2, CXCL1, BMP4, XRCC3, PGR, MIR17, SOD2, KRAS, MT-CO2, CCNE2, BST2, GSTM3, MIR125B1, MLH3, MIR222, LOC648570, WNT2, MIR221, LIG4, BRAF, S100A7,
MT-TS1, E2F6, IL1RN, MT-CO3, KPNA2, MCM6, PODXL, CXCL6, FST, EPCAM, IL1A, MCM2, THBS4, ANKLE1, NFKBIB, ANKRD1, PTGS2, MFAP4, E2F2, PCNA, DAB2, BCL2, ZNF354A, MIRLET7A2, STAG3,
CCN2, CD70, CRLF3, SYNE1, GSTM1, IGFBP3, DKK1, ECHDC1, MT-TY, COMT, PDPN, RAD51C, NAT2, CDKN1A, MIR423, CXCL9, TNFSF9, MX1, AURKA, IFITM2, AKTIP, ESR1, H1-0, BMP1, PON1,
MIR146A, GJB2, E2F5, CCND2, GSTP1, ABCG2, HOXD1, MIR370, MT-ATP6, BARD1, MIR149, POLR2K, MMP1, CDC20, ABCC2, FSHR, MSH2, CYP2E1, ITGB3, OGG1, MDM4, ABCC1, VEGFA, MIR10B, RNF146,
MIR145, NFKB2, CYP3A5, NOTCH3, GAS1, IFIT1, MRE11, MYC, TRIM21, EIF2AK2, SERPINB2, E2F3, NBN, AREG, CDKN2A, MIR200C, GSTA1, STAT1, HLA-C, RAD52, RGS2, VDR, CDH1, PTP4A1, PTGES,
MIRLET7A3, TYROBP, CUL1, IFI35, CXCL8, RUVBL1, CYP2C8, MIR125B2, CDC25B, MIR139, CASP8, MMP7, MIR19A, MIR185, CCNG2, HLA-DQB1, FGFR2, MT-TW, MMP26, CXCL3, IRF7, BPNT1, CDK4, CSF1, LAMC1,
BIRC5, MAPK1, PHB1, PLOD1, MIR21, PTTG1, TIMP2, PTEN, CD24, CALCA, MIR320A, BCL2L1, MT-ND2, DCN, GALT, WNT10B, NOD2, TGFB3, IGFBP1, HOXB2, ID2, BRCA2, FOS, E2F1, MIR27A,
MPO, CCN1, CHEK2, ISG15, CCL7, IL1R1, MT-TD, BRIP1, DPP4, TYK2, CYP2A6, MIR381, ERCC2, CYP1B1, MT-TA, CXCR6, SERPINE1, KLF10, MIR140, AIFM2, SPARC, RAD50, ARL11, MTHFS, P4HA2,
RGCC, MLH1, WWOX, MIRLET7B, PIK3CA, CYP17A1, IFITM1, ERBB2, IFI16, IGFBP6, TNFAIP3, EZR, MIR20A, MT-ATP8, TNFSF10, MIR132, MIR143, CTSK, MUC1, TIMP1, OAS3, STAT3, MTHFD1, XRCC2, MEST,
OGT, NQO1, ERCC5, SPP1
